microRNA set: RP11-197P3.5
Species: Homo sapiens
Database: miEAA, NPInter mature

microRNAs (1):
- hsa-miR-106a-3p
